Organism: Homo sapiens
Source: Harmonizome dataset GO Molecular Function Annotations 2025
Set type: molecular function
Association: gene-molecular function associations from curated gene annotations
Measurement: association by literature curation

Genes (7):
AKAP5, ATP2B4, MYOZ2, NFATC1, PPP3CB, SLC9A1, SOD1

Set: protein phosphatase 2B binding
Interacting selectively and non-covalently with the enzyme protein phosphatase 2B. (Gene Ontology, GO_0030346)
Link: http://amigo.geneontology.org/amigo/term/GO:0030346
